normal protein ubiquitination during vegetative growth
Schizosaccharomyces pombe, PomBase single-locus phenotype annotations

A cellular process phenotype observed in the vegetative growth phase of the life cycle in which the ubiquitination of one or more specific proteins, or of specific protein sites, is normal (i.e. indistinguishable from wild type).

Identifier: FYPO:0002635
Synonyms: normal protein ubiquitinylation during vegetative growth; normal protein ubiquitylation during vegetative growth; normal protein/peptide ubiquitination during vegetative growth
Parent terms: is a normal protein modification during vegetative growth
Child terms with annotated genes: normal protein polyubiquitination during cellular response to UV (1); normal protein ubiquitination during cellular response to hydroxyurea (2)

Genes whose perturbation gives this phenotype (11):
- cdc20 (DNA polymerase epsilon catalytic subunit Cdc20): cdc20-M10 (unknown, Not assayed or wild type, Western blot assay) PMID:28481910
- cut20 (anaphase-promoting complex platform subcomplex scaffold WD repeat subunit Apc4/Cut20): lid1-6 (unknown, Not assayed or wild type, Western blot assay) PMID:12668659
- hhp1 (serine/threonine protein kinase (CK1 family) Hhp1): hhp1-K40R (amino_acid_mutation, Not assayed or wild type, Western blot assay) PMID:29742018
- hhp2 (serine/threonine protein kinase (CK1 family) Hhp2): hhp2-K41R (amino_acid_mutation, Not assayed or wild type, Western blot assay) PMID:29742018
- mcm4 (MCM DNA helicase complex subunit Mcm4): cdc21-M68 (unknown, Not assayed or wild type, Western blot assay) PMID:28481910
- rhp6 (ubiquitin-conjugating enzyme E2 2): rhp6-Y82N,A122L (amino_acid_mutation, Not assayed or wild type, Enzyme assay data) PMID:23416107
- sid4 (SIN component scaffold protein Sid4): sid4-DUB (fusion_or_chimera, Not assayed or wild type, Western blot assay) PMID:29975113; sid4-T275G (amino_acid_mutation, Not assayed or wild type, Western blot assay) PMID:24055157
- skp1 (SCF ubiquitin ligase complex subunit Skp1): skp1-A4 (unknown, Not assayed or wild type, Western blot assay) PMID:12668659
- txc1 (poteasome interacting protein Txc1): txc1delta (deletion, gel electrophoresis) PMID:21091378
- txl1 (thioredoxin-1-like protein Txl1): txl1delta (deletion, gel electrophoresis) PMID:21091378
- ubc4 (ubiquitin-conjugating enzyme Ubc4): ubc4-R90A (amino_acid_mutation, Not assayed or wild type, Enzyme assay data) PMID:23416107; ubc4-S108D (amino_acid_mutation, Not assayed or wild type, Enzyme assay data) PMID:23416107; ubc4-K128A (amino_acid_mutation, Not assayed or wild type, Enzyme assay data) PMID:23416107; 2 more

Further genes annotated to more specific terms (3):
ppb1, cdt1, smc6
